SM1L.paa
Caenorhabditis elegans, WormBase anatomy annotations

post-embryonic cell of pedigree SM1L.paa

Identifier: WBbt:0007293
Parent terms: is a post-embryonic cell

Genes expressed here (1):
- dig-1 (Mesocentin): WBPaper00028377
